Organism: Canis lupus familiaris
Source: Gene Ontology annotations
Aspect: molecular function
Evidence codes: IBA biological aspect of ancestor; IEA electronic annotation

Genes annotated directly (2):
- CEPT1 (choline/ethanolamine phosphotransferase 1): enables, IEA; IBA
- SELENOI (selenoprotein I): enables, IEA; IBA

GO term: ethanolaminephosphotransferase activity
Catalysis of the reaction: CDP-ethanolamine + 1,2-diacylglycerol = CMP + a phosphatidylethanolamine.
Identifier: GO:0004307
Parent terms: is a CDP-alcohol phosphatidyltransferase activity
